Organism: Homo sapiens
Source: Harmonizome dataset LOCATE Curated Protein Localization Annotations
Set type: cellular component
Association: protein-cellular component associations from low-throughput or high-throughput protein localization assays
Measurement: association by data aggregation

Genes (10):
TMED10, ZDHHC3, TNFRSF17, B4GALNT2, HS6ST1, RAB31, TP53, B4GALT1, ATL1, B4GALT7

Set: golgi cis cisterna
The Golgi cisterna closest to the endoplasmic reticulum; the first processing compartment through which proteins pass after export from the ER. (Gene Ontology, GO_0000137)
Link: http://locate.imb.uq.edu.au/searchpages/HumanGO:0000137.shtml
